# Signaling by Nuclear Receptors

Organism: Homo sapiens
Source: Harmonizome dataset Reactome Pathways 2024
Set type: pathway
Association: protein-pathway associations from curated pathways
Measurement: association by literature curation

Genes (263):
ABCA1, ABCG1, ABCG5, ABCG8, ADH1A, ADH1C, ADH4, AGO1, AGO2, AGO3, AGO4, AKR1C3, AKT1, AKT2, AKT3, ALDH1A1, ALDH1A2, ALDH1A3, ALDH8A1, ANGPTL3, APOC1, APOC2, APOC4, APOD, APOE,
AREG, ARL4C, ATF2, AXIN1, BCL2, BTC, CALM1, CARM1, CAV1, CAV2, CBFB, CCND1, CCNT1, CDK9, CDKN1B, CETP, CHD1, CITED1, CRABP1, CRABP2, CREB1, CREBBP, CTSD, CXCL12, CXXC5,
CYP26A1, CYP26B1, CYP26C1, DDX5, DHRS3, DHRS4, DHRS9, DLAT, DLD, EBAG9, EEPD1, EGF, EGFR, ELK1, EP300, EPGN, ERBB4, EREG, ESR1, ESR2, FABP5, FABP6, FASN, FKBP4, FKBP5,
FOS, FOSB, FOXA1, FOXO3, GATA3, GNAI1, GNAI2, GNAI3, GNAT3, GNB1, GNB2, GNB3, GNB4, GNB5, GNG10, GNG11, GNG12, GNG13, GNG2, GNG3, GNG4, GNG5, GNG7, GNG8, GNGT1,
GNGT2, GPAM, GPS2, GREB1, GTF2A1, GTF2A2, GTF2F1, GTF2F2, H2AB1, H2AC14, H2AC18, H2AC20, H2AC4, H2AC6, H2AC7, H2AJ, H2AX, H2AZ2, H2BC1, H2BC11, H2BC12, H2BC12L, H2BC13, H2BC14, H2BC15,
H2BC17, H2BC21, H2BC26, H2BC3, H2BC4, H2BC5, H2BC9, H3-3A, H3C15, H3C8, H4C1, HBEGF, HDAC1, HDAC3, HRAS, HSBP1, HSP90AA1, HSP90AB1, IGF1R, JUN, JUND, KANK1, KAT2B, KAT5, KCTD6,
KDM1A, KDM1B, KDM3A, KDM4A, KDM4B, KPNA2, KRAS, MAPK1, MAPK3, MED1, MMP2, MMP3, MMP7, MMP9, MOV10, MYB, MYC, MYLIP, NCOA1, NCOA2, NCOA3, NCOR1, NCOR2, NOS3, NR1H2,
NR1H3, NR5A2, NRAS, NRIP1, PCK1, PDHA1, PDHA2, PDHB, PDHX, PDK1, PDK2, PDK3, PDK4, PDPK1, PGR, PIK3CA, PIK3R1, PIK3R2, PIK3R3, PLIN1, PLTP, POLR2A, POLR2B, POLR2C, POLR2D,
POLR2E, POLR2F, POLR2G, POLR2H, POLR2I, POLR2J, POLR2K, POLR2L, POU2F1, PPARD, PPID, PPP5C, PRKCZ, PRMT1, PTGES3, PTK2, RAD21, RARA, RARB, RARG, RDH10, RDH11, RDH13, RDH14, RDH16,
RDH5, RUNX1, RXRA, RXRB, RXRG, S1PR3, SCD, SDR16C5, SHC1, SMC1A, SMC3, SP1, SPHK1, SRC, SREBF1, SRF, STAG1, STAG2, STRN, TBL1X, TBL1XR1, TBP, TFF1, TFF3, TGFA,
TLE3, TNRC6A, TNRC6B, TNRC6C, UGT1A3, UHMK1, USF1, USF2, XPO1, YY1, ZDHHC21, ZDHHC7, ZNF217

Link: https://reactome.org/PathwayBrowser/#/R-HSA-9006931
